GO term: glycolate catabolic process
Species: Macaca mulatta
Database: Gene Ontology annotations
Description: The chemical reactions and pathways resulting in the breakdown of glycolate, the anion of hydroxyethanoic acid (glycolic acid).
Identifier: GO:0046296
Synonyms: glycolate breakdown; glycolate catabolism; glycolate degradation
Parent terms: is a glycolate metabolic process; is a primary alcohol catabolic process; is a monocarboxylic acid catabolic process
Aspect: biological process
Evidence codes: IBA biological aspect of ancestor; IEA electronic annotation

Genes annotated directly (1):
- HAO1 (hydroxyacid oxidase 1): involved in, IBA; IEA
